CD4 naive - Bone Marrow
Homo sapiens, Enrichr library HuBMAP ASCTplusB augmented 2022

Set type: marker genes of a cell type
Resource: https://hubmapconsortium.github.io/ccf-asct-reporter/

Genes (104):
SH2D2A, CR2, TRBV20-1, KLRC4-KLRK1, JAKMIP1, GIMAP5, HBA2, TIGIT, GZMK, TC2N, TBX21, TRGV10, CD3G, TENM1, ZAP70, PVRIG, MAL, DNAJB2, CARD11, KLRF1, CD247, XCL1, IL7R, KLRC1, SLAMF1,
CD5, MS4A1, EDAR, TRBV7-2, TRBC1, IGHV4-59, RASGRF2, CD3D, XCL2, CTLA4, DUSP16, ZNF831, S1PR5, GZMB, TRGV4, FCRL3, DTHD1, TRAT1, IL32, LAX1, THEMIS, IPCEF1, CCL4, FCRL6, KLRB1,
TRDC, GPR174, GZMA, SLAMF6, LCK, CAMK4, CTD-2207O23.3, GZMH, LTB, SIRPG, DOK2, FOXO4, TRGC2, CD2, TRGV2, P2RY10, RASGRP1, ANO9, CD8B, NELL2, SH2D1A, CXorf65, UBASH3A, CD6, CD8A,
ICOS, CD3E, PBX4, PYHIN1, PPP1R16B, FCGR3A, EOMES, IGHV4-34, TNF, CD40LG, RORC, TRAC, GNLY, SPOCK2, NLRP6, ITK, PBX2, GRAP2, CD7, GIMAP4, CD96, LSM14B, LEF1, PRF1, AQP3,
GZMM, IL2RB, BCL11B, BLK
